# Arterial rupture

Organism: Homo sapiens
Source: Human Phenotype Ontology gene annotations

Sudden breakage of an artery leading to leakage of blood from the circulation.

Genes with this phenotype in their diseases (8):
- COL1A1 (collagen type I alpha 1 chain): Classical Ehlers-Danlos syndrome (ORPHA:287, occasional); combined osteogenesis imperfecta and Ehlers-Danlos syndrome 1 (OMIM:619115, 1/2)
- COL1A2 (collagen type I alpha 2 chain): combined osteogenesis imperfecta and Ehlers-Danlos syndrome 2 (OMIM:619120, 1/5)
- COL3A1 (collagen type III alpha 1 chain): autosomal dominant Ehlers-Danlos syndrome, vascular type (OMIM:130050)
- COL5A1 (collagen type V alpha 1 chain): Classical Ehlers-Danlos syndrome (ORPHA:287, occasional)
- COL5A2 (collagen type V alpha 2 chain): Classical Ehlers-Danlos syndrome (ORPHA:287, occasional)
- FKBP14 (FKBP prolyl isomerase 14): Kyphoscoliotic Ehlers-Danlos syndrome due to FKBP22 deficiency (ORPHA:300179, occasional)
- PLOD1 (procollagen-lysine,2-oxoglutarate 5-dioxygenase 1): Ehlers-Danlos syndrome, kyphoscoliotic type 1 (OMIM:225400, 2/15); Kyphoscoliotic Ehlers-Danlos syndrome due to lysyl hydroxylase 1 deficiency (ORPHA:1900, occasional)
- PLOD3 (procollagen-lysine,2-oxoglutarate 5-dioxygenase 3): bone fragility with contractures, arterial rupture, and deafness (OMIM:612394, 1/1)

Identifier: HP:0025019
Parent terms: is a Abnormal arterial physiology
